protein-tyrosine sulfotransferase activity
Rattus norvegicus, Gene Ontology annotations

Catalysis of the reaction: 3'-phosphoadenosine 5'-phosphosulfate + protein tyrosine = adenosine 3',5'-bisphosphate + protein tyrosine-O-sulfate.

Identifier: GO:0008476
Synonyms: protein-tyrosine sulphotransferase activity
Parent terms: is a sulfotransferase activity; is a catalytic activity, acting on a protein
Aspect: molecular function
Evidence codes: EXP inferred from experiment; IBA biological aspect of ancestor; IEA electronic annotation; ISO sequence orthology; ISS sequence or structural similarity

Genes annotated directly (2):
- Tpst1 (tyrosylprotein sulfotransferase 1): enables, EXP PMID:9501187; IEA; ISS; IBA; 1 more
- Tpst2 (tyrosylprotein sulfotransferase 2): enables, IEA; ISS; IBA; ISO
